regulation of acetylcholine-gated cation channel activity (GO:1903048)
Mus musculus, miEAA, GO Annotations indirect mature

microRNAs (9):
mmu-miR-20a-5p, mmu-miR-17-5p, mmu-miR-15a-5p, mmu-miR-135a-5p, mmu-miR-324-3p, mmu-miR-541-5p, mmu-miR-106a-5p, mmu-miR-16-5p, mmu-miR-200b-3p
